negative regulation of intracellular transport
Homo sapiens, miEAA, miRPathDB GO Biological process mature

microRNAs (7):
hsa-miR-4760-3p, hsa-miR-221-3p, hsa-miR-34a-5p, hsa-miR-4711-5p, hsa-miR-374a-5p, hsa-miR-369-3p, hsa-miR-7112-3p
